Organism: Homo sapiens
Source: Harmonizome dataset NURSA Protein Complexes
Set type: protein complex
Association: protein-protein complex associations by identification of protein in complex recovered using IP-MS
Measurement: protein complex by immuno-precipitation followed by mass spectrometry

Genes (210):
HNRNPK, PARP1, ACTC1, PFKP, ITSN2, PSMD1, EIF4G1, DRG1, CEP170, WRNIP1, CNOT11, RPS20, TUBA3E, SEC16A, RIN1, HNRNPR, DIAPH3, EIF5B, AP2B1, CLASP2, TUBB4B, PCBP1, FHL3, AIMP1, ELOC,
DDX3Y, MAP2K2, TUBB6, DARS1, RPS3, HSPA8, KIF11, NHSL3, TUBA1C, MAGED2, USP9Y, RPS27A, TANC1, PCBP2, HNRNPU, EEF1A1, PPFIA1, PPFIBP1, RPLP2, PFKL, RPS2, CNOT1, COPZ1, TUBB7P, JUP,
EIF4B, PUM1, USP9X, ITSN1, BMP2K, C4B, DCD, IARS1, ANXA2, GAPVD1, DYNLL2, ZNF598, MRE11, NUMB, ACTB, CALCOCO1, PDXDC1, NFX1, DUSP9, RRM2, AP2M1, ACTA1, PLOD1, SPAG5, IQGAP1,
DDB1, UBA52, YWHAE, EPS15L1, RPL7, CCT3, TSR3, CNOT9, EIF4A2, KANK2, EIF4A1, HSPA1B, MAP7, CLASP1, AP2A1, HSPA4, AIMP2, DSP, DNAJB1, EPRS1, DDIT4, CCT8, ESYT1, RPLP0, EIF4A3,
TUBB2A, HRNR, CCT7, EIF4G3, ESYT2, HEATR5A, AHNAK, PPP1R12A, FCHO1, PABPC1, TUBA4A, EIF2S3, TRIP13, POLDIP3, GCN1, CCT2, PSME3, PICALM, EEF1A2, RPL13, DDX6, PLOD3, INF2, ATXN2L, PTBP1,
RARS1, G3BP1, SPTBN1, CAPNS1, CKAP5, TUBB, SEPTIN9, EPS15, EIF2S1, DNM2, PUM2, RBSN, RAD50, ARHGEF2, RPS6KB2, PLIN3, HSPA1L, PRKAR2A, TRAF2, DDX3X, ARFGAP2, MSH6, HSPA6, KIF14, FLYWCH2,
WWC3, LRRC40, IRS2, VIM, KARS1, SERBP1, ACTG2, CTNND1, ACTG1, RFC4, RUVBL1, HSPB1, MARS1, FIS1, DCTN1, FUBP3, CRBN, NUMBL, UBAP2L, SEPTIN2, XPO1, CNOT3, FCHO2, CAPRIN1, PSMC6,
FASN, HSP90AB1, RPS4Y1, NBPF7P, RPL10A, GAPDH, PGAM5, DDX19A, CNN2, CCT6A, VPS45, ELOB, CNOT7, HSPA2, CUL2, AP2A2, MAP4, SYNCRIP, ABCF1, RPL18, CLTC, PFKM, HSPA5, DAB2, ATG3,
CGGBP1, HSPD1, PCBP3, HSP90AA1, CNOT12, PATL1, TUBA1B, RPS7, B3GLCT, HNRNPA1

Gene list: BL6647 (EPS15)
